Organism: Homo sapiens
Source: miEAA, GO Annotations indirect mature

microRNAs (524):
hsa-let-7a-5p, hsa-let-7b-5p, hsa-let-7c-3p, hsa-let-7c-5p, hsa-let-7d-3p, hsa-let-7e-3p, hsa-let-7e-5p, hsa-miR-1-3p, hsa-miR-103a-3p, hsa-miR-106a-5p, hsa-miR-106b-5p, hsa-miR-10a-5p, hsa-miR-1182, hsa-miR-1199-5p, hsa-miR-1200, hsa-miR-1206, hsa-miR-1207-3p, hsa-miR-1207-5p, hsa-miR-122-5p, hsa-miR-1224-3p, hsa-miR-122b-5p, hsa-miR-1238-3p, hsa-miR-124-3p, hsa-miR-1247-3p, hsa-miR-1249-5p,
hsa-miR-1250-3p, hsa-miR-1251-5p, hsa-miR-1255a, hsa-miR-1255b-5p, hsa-miR-1257, hsa-miR-1260a, hsa-miR-1260b, hsa-miR-1261, hsa-miR-1271-3p, hsa-miR-1273h-5p, hsa-miR-128-3p, hsa-miR-1281, hsa-miR-1285-3p, hsa-miR-1293, hsa-miR-1295b-5p, hsa-miR-1296-5p, hsa-miR-1298-3p, hsa-miR-1299, hsa-miR-1301-3p, hsa-miR-1304-3p, hsa-miR-1306-5p, hsa-miR-130a-3p, hsa-miR-130a-5p, hsa-miR-130b-3p, hsa-miR-1321,
hsa-miR-1324, hsa-miR-141-3p, hsa-miR-142-3p, hsa-miR-145-5p, hsa-miR-146b-3p, hsa-miR-149-3p, hsa-miR-149-5p, hsa-miR-150-5p, hsa-miR-153-5p, hsa-miR-155-5p, hsa-miR-15a-5p, hsa-miR-15b-5p, hsa-miR-16-5p, hsa-miR-17-5p, hsa-miR-1827, hsa-miR-185-3p, hsa-miR-186-3p, hsa-miR-188-5p, hsa-miR-18a-3p, hsa-miR-1910-3p, hsa-miR-1910-5p, hsa-miR-1911-3p, hsa-miR-1912-3p, hsa-miR-1915-3p, hsa-miR-1915-5p,
hsa-miR-195-5p, hsa-miR-196a-3p, hsa-miR-1976, hsa-miR-200a-3p, hsa-miR-200c-5p, hsa-miR-202-3p, hsa-miR-203b-3p, hsa-miR-204-3p, hsa-miR-204-5p, hsa-miR-205-3p, hsa-miR-20a-5p, hsa-miR-20b-5p, hsa-miR-21-5p, hsa-miR-211-5p, hsa-miR-214-5p, hsa-miR-216a-3p, hsa-miR-216a-5p, hsa-miR-219b-3p, hsa-miR-221-5p, hsa-miR-222-3p, hsa-miR-223-3p, hsa-miR-2276-3p, hsa-miR-2276-5p, hsa-miR-23a-3p, hsa-miR-23b-3p,
hsa-miR-23c, hsa-miR-24-3p, hsa-miR-2467-3p, hsa-miR-2682-5p, hsa-miR-26a-5p, hsa-miR-26b-5p, hsa-miR-27a-3p, hsa-miR-27b-3p, hsa-miR-28-5p, hsa-miR-296-3p, hsa-miR-29b-1-5p, hsa-miR-29b-2-5p, hsa-miR-301a-3p, hsa-miR-301b-3p, hsa-miR-302a-3p, hsa-miR-302a-5p, hsa-miR-302b-3p, hsa-miR-302c-3p, hsa-miR-302d-3p, hsa-miR-302e, hsa-miR-302f, hsa-miR-30a-5p, hsa-miR-30b-3p, hsa-miR-30c-1-3p, hsa-miR-30c-2-3p,
hsa-miR-30c-5p, hsa-miR-30d-5p, hsa-miR-3120-5p, hsa-miR-3121-3p, hsa-miR-3121-5p, hsa-miR-3122, hsa-miR-3123, hsa-miR-3124-3p, hsa-miR-3130-5p, hsa-miR-3136-3p, hsa-miR-3139, hsa-miR-3145-5p, hsa-miR-3148, hsa-miR-3152-3p, hsa-miR-3152-5p, hsa-miR-3154, hsa-miR-3157-3p, hsa-miR-3160-3p, hsa-miR-3162-5p, hsa-miR-3163, hsa-miR-3173-3p, hsa-miR-3173-5p, hsa-miR-3177-5p, hsa-miR-3183, hsa-miR-3184-3p,
hsa-miR-3187-3p, hsa-miR-3187-5p, hsa-miR-3189-5p, hsa-miR-3190-3p, hsa-miR-3190-5p, hsa-miR-3192-5p, hsa-miR-3201, hsa-miR-320a-3p, hsa-miR-324-5p, hsa-miR-328-3p, hsa-miR-328-5p, hsa-miR-331-3p, hsa-miR-338-5p, hsa-miR-34a-5p, hsa-miR-34b-5p, hsa-miR-3606-3p, hsa-miR-3609, hsa-miR-3612, hsa-miR-362-5p, hsa-miR-3646, hsa-miR-3650, hsa-miR-3652, hsa-miR-3659, hsa-miR-3663-5p, hsa-miR-3664-5p,
hsa-miR-3666, hsa-miR-3675-3p, hsa-miR-3681-3p, hsa-miR-3688-5p, hsa-miR-3689a-3p, hsa-miR-3689b-3p, hsa-miR-3689c, hsa-miR-3690, hsa-miR-3692-3p, hsa-miR-3714, hsa-miR-371b-5p, hsa-miR-372-3p, hsa-miR-373-3p, hsa-miR-373-5p, hsa-miR-374a-5p, hsa-miR-374c-5p, hsa-miR-377-5p, hsa-miR-383-3p, hsa-miR-3910, hsa-miR-3913-3p, hsa-miR-3913-5p, hsa-miR-3925-3p, hsa-miR-3925-5p, hsa-miR-3926, hsa-miR-3929,
hsa-miR-3937, hsa-miR-3942-3p, hsa-miR-3974, hsa-miR-3976, hsa-miR-412-3p, hsa-miR-423-3p, hsa-miR-423-5p, hsa-miR-424-5p, hsa-miR-4254, hsa-miR-4255, hsa-miR-4257, hsa-miR-4259, hsa-miR-4267, hsa-miR-4268, hsa-miR-4274, hsa-miR-4279, hsa-miR-4280, hsa-miR-4282, hsa-miR-4284, hsa-miR-4290, hsa-miR-4295, hsa-miR-4308, hsa-miR-4312, hsa-miR-4314, hsa-miR-4324,
hsa-miR-4325, hsa-miR-4327, hsa-miR-4329, hsa-miR-4428, hsa-miR-4430, hsa-miR-4432, hsa-miR-4433a-3p, hsa-miR-4433b-3p, hsa-miR-4435, hsa-miR-4446-5p, hsa-miR-4454, hsa-miR-4468, hsa-miR-4477b, hsa-miR-4478, hsa-miR-4482-5p, hsa-miR-4483, hsa-miR-4485-5p, hsa-miR-4486, hsa-miR-4487, hsa-miR-4491, hsa-miR-449c-5p, hsa-miR-4505, hsa-miR-450a-1-3p, hsa-miR-4510, hsa-miR-4514,
hsa-miR-451b, hsa-miR-4522, hsa-miR-4524a-3p, hsa-miR-4524b-3p, hsa-miR-4537, hsa-miR-454-3p, hsa-miR-455-3p, hsa-miR-4633-3p, hsa-miR-4635, hsa-miR-4645-5p, hsa-miR-4646-5p, hsa-miR-4649-3p, hsa-miR-4649-5p, hsa-miR-4657, hsa-miR-4662a-5p, hsa-miR-4668-3p, hsa-miR-4668-5p, hsa-miR-4671-3p, hsa-miR-4673, hsa-miR-4676-5p, hsa-miR-4680-3p, hsa-miR-4680-5p, hsa-miR-4684-5p, hsa-miR-4688, hsa-miR-4692,
hsa-miR-4695-5p, hsa-miR-4696, hsa-miR-4701-5p, hsa-miR-4704-5p, hsa-miR-4714-3p, hsa-miR-4722-3p, hsa-miR-4722-5p, hsa-miR-4723-3p, hsa-miR-4726-3p, hsa-miR-4728-5p, hsa-miR-4731-5p, hsa-miR-4736, hsa-miR-4739, hsa-miR-4755-3p, hsa-miR-4755-5p, hsa-miR-4756-3p, hsa-miR-4756-5p, hsa-miR-4758-3p, hsa-miR-4763-3p, hsa-miR-4763-5p, hsa-miR-4768-3p, hsa-miR-4768-5p, hsa-miR-4772-3p, hsa-miR-4779, hsa-miR-4780,
hsa-miR-4786-5p, hsa-miR-4791, hsa-miR-4793-5p, hsa-miR-4794, hsa-miR-4797-5p, hsa-miR-483-5p, hsa-miR-484, hsa-miR-485-5p, hsa-miR-486-3p, hsa-miR-489-3p, hsa-miR-494-3p, hsa-miR-497-5p, hsa-miR-498-5p, hsa-miR-5006-3p, hsa-miR-500a-5p, hsa-miR-500b-5p, hsa-miR-501-5p, hsa-miR-502-5p, hsa-miR-506-3p, hsa-miR-508-5p, hsa-miR-5089-5p, hsa-miR-512-3p, hsa-miR-513a-3p, hsa-miR-513c-3p, hsa-miR-5186,
hsa-miR-5189-5p, hsa-miR-5193, hsa-miR-5195-3p, hsa-miR-519d-3p, hsa-miR-520a-3p, hsa-miR-520b-3p, hsa-miR-520c-3p, hsa-miR-520d-3p, hsa-miR-520e-3p, hsa-miR-520f-5p, hsa-miR-526b-3p, hsa-miR-532-3p, hsa-miR-541-3p, hsa-miR-544b, hsa-miR-548ah-5p, hsa-miR-548ao-5p, hsa-miR-548at-5p, hsa-miR-548av-5p, hsa-miR-548ax, hsa-miR-548k, hsa-miR-548n, hsa-miR-548s, hsa-miR-550a-3-5p, hsa-miR-550a-3p, hsa-miR-550a-5p,
hsa-miR-556-5p, hsa-miR-5571-5p, hsa-miR-558, hsa-miR-5586-3p, hsa-miR-5589-5p, hsa-miR-561-3p, hsa-miR-564, hsa-miR-5687, hsa-miR-5692a, hsa-miR-5696, hsa-miR-5697, hsa-miR-5699-5p, hsa-miR-5700, hsa-miR-571, hsa-miR-575, hsa-miR-5787, hsa-miR-579-3p, hsa-miR-588, hsa-miR-589-3p, hsa-miR-598-3p, hsa-miR-601, hsa-miR-605-3p, hsa-miR-605-5p, hsa-miR-6077, hsa-miR-6079,
hsa-miR-6080, hsa-miR-6085, hsa-miR-6086, hsa-miR-610, hsa-miR-612, hsa-miR-6124, hsa-miR-6125, hsa-miR-6127, hsa-miR-6128, hsa-miR-6129, hsa-miR-6130, hsa-miR-6131, hsa-miR-6133, hsa-miR-6134, hsa-miR-615-3p, hsa-miR-616-5p, hsa-miR-619-5p, hsa-miR-623, hsa-miR-627-3p, hsa-miR-628-5p, hsa-miR-642a-5p, hsa-miR-644a, hsa-miR-6499-3p, hsa-miR-650, hsa-miR-6500-5p,
hsa-miR-6501-3p, hsa-miR-6502-3p, hsa-miR-6504-3p, hsa-miR-6506-5p, hsa-miR-6511a-5p, hsa-miR-6512-3p, hsa-miR-6513-5p, hsa-miR-6514-3p, hsa-miR-6515-3p, hsa-miR-6516-5p, hsa-miR-652-3p, hsa-miR-654-5p, hsa-miR-655-3p, hsa-miR-659-3p, hsa-miR-660-3p, hsa-miR-661, hsa-miR-664a-5p, hsa-miR-664b-3p, hsa-miR-665, hsa-miR-670-3p, hsa-miR-6715a-3p, hsa-miR-6715b-3p, hsa-miR-6720-5p, hsa-miR-6721-5p, hsa-miR-6727-3p,
hsa-miR-6729-5p, hsa-miR-6736-3p, hsa-miR-6743-5p, hsa-miR-6746-5p, hsa-miR-6747-3p, hsa-miR-6749-3p, hsa-miR-6751-3p, hsa-miR-6754-3p, hsa-miR-6760-5p, hsa-miR-6764-5p, hsa-miR-6767-3p, hsa-miR-6769b-3p, hsa-miR-6770-5p, hsa-miR-6771-3p, hsa-miR-6771-5p, hsa-miR-6774-5p, hsa-miR-6779-5p, hsa-miR-6780a-5p, hsa-miR-6780b-3p, hsa-miR-6785-5p, hsa-miR-6787-3p, hsa-miR-6788-5p, hsa-miR-6791-3p, hsa-miR-6797-5p, hsa-miR-6799-3p,
hsa-miR-6799-5p, hsa-miR-6800-5p, hsa-miR-6802-5p, hsa-miR-6807-5p, hsa-miR-6808-5p, hsa-miR-6809-3p, hsa-miR-6809-5p, hsa-miR-6811-3p, hsa-miR-6813-5p, hsa-miR-6814-5p, hsa-miR-6822-3p, hsa-miR-6829-3p, hsa-miR-6829-5p, hsa-miR-6833-3p, hsa-miR-6833-5p, hsa-miR-6836-3p, hsa-miR-6837-3p, hsa-miR-6838-5p, hsa-miR-6841-3p, hsa-miR-6842-3p, hsa-miR-6846-3p, hsa-miR-6849-3p, hsa-miR-6851-3p, hsa-miR-6853-3p, hsa-miR-6858-3p,
hsa-miR-6860, hsa-miR-6866-3p, hsa-miR-6866-5p, hsa-miR-6869-5p, hsa-miR-6881-3p, hsa-miR-6883-5p, hsa-miR-6884-5p, hsa-miR-6888-3p, hsa-miR-6890-3p, hsa-miR-6891-5p, hsa-miR-6892-3p, hsa-miR-6893-5p, hsa-miR-7-5p, hsa-miR-708-5p, hsa-miR-7106-5p, hsa-miR-7150, hsa-miR-7155-3p, hsa-miR-7158-3p, hsa-miR-7160-3p, hsa-miR-7160-5p, hsa-miR-7162-3p, hsa-miR-759, hsa-miR-760, hsa-miR-766-3p, hsa-miR-7854-3p,
hsa-miR-7976, hsa-miR-7977, hsa-miR-8054, hsa-miR-8057, hsa-miR-8073, hsa-miR-8076, hsa-miR-873-5p, hsa-miR-874-3p, hsa-miR-874-5p, hsa-miR-875-3p, hsa-miR-877-3p, hsa-miR-877-5p, hsa-miR-887-5p, hsa-miR-891a-3p, hsa-miR-92a-3p, hsa-miR-93-3p, hsa-miR-93-5p, hsa-miR-935, hsa-miR-938, hsa-miR-939-3p, hsa-miR-940, hsa-miR-941, hsa-miR-95-5p, hsa-miR-9500

microRNA set: transcription by RNA polymerase III (GO:0006383)
